Organism: Caenorhabditis elegans
Source: WormEnrichr library Gene Interaction Hubs BioGRID 2018
Set type: interaction partners of the named gene

Genes (10):
bar-1, daf-2, egl-15, glp-1, let-60, let-756, lin-35, sem-5, sma-6, sos-1

Gene set: vps-28
